postsynaptic density membrane
Bos taurus, Gene Ontology annotations

The membrane component of the postsynaptic density. This is the region of the postsynaptic membrane in which the population of neurotransmitter receptors involved in synaptic transmission are concentrated.

Identifier: GO:0098839
Parent terms: is a postsynaptic specialization membrane; part of postsynaptic density
Child terms with annotated genes: extrinsic component of postsynaptic density membrane (1)
Aspect: cellular component
Evidence codes: IBA biological aspect of ancestor; IEA electronic annotation; ISS sequence or structural similarity

Genes annotated directly (6):
- NETO1 (neuropilin and tolloid like 1): is active in, IBA; IEA | located in, IEA
- SYNDIG1 (synapse differentiation inducing 1): is active in, IBA; IEA | located in, IEA
- ABHD17A (abhydrolase domain containing 17A, depalmitoylase): located in, IEA; ISS
- LRFN1 (leucine rich repeat and fibronectin type III domain containing 1): is active in, IBA | located in, IEA
- GRID2 (glutamate ionotropic receptor delta type subunit 2): is active in, IBA; IEA | located in, IEA
- ELFN2 (extracellular leucine rich repeat and fibronectin type III domain containing 2): is active in, IEA | located in, IEA

Genes annotated directly: is active in, IBA (22):
CACNG4, CACNG5, CACNG7, CACNG8, CLSTN3, GRIA2, GRIA3, GRIK4, GRIN2B, GRIN2D, GRIN3A, GRIN3B, GRM5, GSG1L, IQSEC3, LRFN2, LRFN4, LRFN5, LRRC4B, NTM, SLITRK3, SORCS3

Genes annotated directly: is active in, IEA (28):
- ADCY1 (adenylate cyclase 1)
- ADGRB3 (adhesion G protein-coupled receptor B3)
- ASIC2 (acid sensing ion channel subunit 2)
- CLSTN2 (calsyntenin 2)
- CRHR1 (corticotropin releasing hormone receptor 1)
- CSMD2 (CUB and Sushi multiple domains 2)
- DCC (DCC netrin 1 receptor)
- GRIK3 (glutamate ionotropic receptor kainate type subunit 3)
- GRIK5 (glutamate ionotropic receptor kainate type subunit 5)
- GRIN2A (glutamate ionotropic receptor NMDA type subunit 2A)
- KCNT1 (potassium sodium-activated channel subfamily T member 1)
- LRRTM3 (leucine rich repeat transmembrane neuronal 3)
- MPP2 (MAGUK p55 scaffold protein 2)
- NECTIN3 (nectin cell adhesion molecule 3)
- NOTCH1 (notch receptor 1)
- PRRT1 (proline rich transmembrane protein 1)
- PTPRO (protein tyrosine phosphatase receptor type O)
- RGS7BP (regulator of G protein signaling 7 binding protein)
- RGS9 (regulator of G protein signaling 9)
- ROBO2 (roundabout guidance receptor 2)
- SEMA4B (semaphorin 4B)
- SHISA6 (shisa family member 6)
- SHISA9 (shisa family member 9)
- SLITRK5 (SLIT and NTRK like family member 5)
- TMEM108 (transmembrane protein 108)
- TMEM240 (transmembrane protein 240)
- TRAPPC4 (trafficking protein particle complex subunit 4)
- VANGL2 (VANGL planar cell polarity protein 2)

Genes annotated directly: located in, IEA (9):
- CACNA1C (calcium voltage-gated channel subunit alpha1 C)
- LIN7C (lin-7 homolog C, crumbs cell polarity complex component)
- GRIN1 (glutamate ionotropic receptor NMDA type subunit 1)
- SEMA4C (semaphorin 4C)
- SORCS2 (sortilin related VPS10 domain containing receptor 2)
- DAGLA (diacylglycerol lipase alpha)
- ABHD17B (abhydrolase domain containing 17B, depalmitoylase)
- ELFN1 (extracellular leucine rich repeat and fibronectin type III domain containing 1)
- PLPPR4 (phospholipid phosphatase related 4)

Genes annotated directly: located in, ISS; IEA (5):
LIN7A, ABHD17C, KCNH1, SIGMAR1, LIN7B

Genes annotated directly: is active in, IBA; IEA (6):
NETO2, CACNG3, GRIN2C, IGSF21, LRRC4C, SLITRK1

Further genes annotated to more specific terms (1):
FGF22
